Structure: body fluid or substance
Species: Mus musculus
Database: Alliance of Genome Resources curated wild-type expression
Identifier: EMAPA:35178
Parent terms: part of mouse
Child terms with annotated genes: peritoneal fluid (2); tooth substance (29); male reproductive system fluid or secretion (2); respiratory system fluid or secretion (4); urine (1); amniotic fluid (5); cerebrospinal fluid (1); ocular refractive media (17); exocoelomic cavity fluid (1)
Aspect: anatomical structure

Genes expressed here (2):
- Igf1 (insulin-like growth factor 1): (TS26, western) PMID:19359179; (TS25, western) PMID:19359179; 4 more
- Mdk (midkine): (TS21, western) PMID:8537330

Further genes annotated to more specific terms (57):
Ibsp, Lamc1, Sftpa1, Hspa5, Ppp3ca, Pde11a, Tgm1, Runx2, Sftpc, Serpine2, Col2a1, Hspg2, Ahsg, Sftpd, Vcan, Palmd, Fmod, Itga4, Ptn, Alb, Spp1, Tubb3, Itgb1, Gpx4, Dspp,
Afp, Fbn2, Apoe, Ppp3cb, Sparc, Lama1, Ppp3r1, Zfp354c, Nid1, Dcn, Col12a1, Vhl, Bgn, Fam20c, Dusp10, Alox15, Eif3i, Sftpb, Sp7, Adgre1, Lamb1, Omd, Enpp2, Pdgfrb, Fbn1,
Cdkn2a, Col14a1, Cpne7, Qsox1, Gpsm2, Amelx, Phospho1
